# HESX1 (HESX homeobox 1)

Organism: Homo sapiens
Source: ChEA3 tissue library, brain
Content: genes co-expressed with the factor in samples of this tissue

Co-expressed genes (300):
ABHD17AP4 RP11-630D6.1 CTD-3148I10.9 RP11-561C5.1 ABHD17AP3 DPPA5P2 AQP7P2 PTP4A1P6 REG3G RP11-123C21.1 ATP5PBP2 NMNAT1P4 IFNE SLC10A5P1 AC125634.1 ATF1P1 GSX2 CTD-2521M24.10 NCOA2 AC080125.1 NPY5R HMGB1P44 XXYAC-YM21GA2.1 KCTD9P6 PTGES3P4
TAS1R2 SKIDA1 RP11-277J24.1 NR6A1 RAX EFNA5 AMZ2P2 PTGDR OR7E41P AC007677.2 MTND4P16 ZNF296 C11orf42 HBBP1 PARD6B DRD4 SALL4 TAS2R5 OR51H1 ZIC5 KRT18P23 WFDC8 SINHCAF RP11-81A1.3 RP11-513D4.1
OR8K4P E2F7 RP11-498E11.2 ARID3C RPL15 RP11-583F24.4 CH17-118O6.4 CYCSP45 RPL30P4 SPZ1 CYREN FEZF1 MAD2L1 RP3-323B6.1 CTBP2P3 ADGRF5P2 AC092718.1 ZNF561 RP11-295H24.3 PRELID3BP11 RP11-532L16.1 RP11-719K4.7 ZNF367 RP11-57G22.1 IL23R
MRPS18AP1 TBATA TXNP7 RP11-715L17.1 RHEBP1 ZIC2 EFCAB12 RP3-508D13.1 GATA4 DEFB108C SLC25A47 RP11-526D8.11 HNRNPA1 RP11-164C12.1 ZNF600 RP11-126O22.7 LDHBP2 G3BP1 TMEM209 AKAP3 ZNF730 SNRPCP2 NPM1 HS3ST3B1 DCAF16
ACP4 HNRNPH1 RNASE7 CDY7P RP11-287J9.1 SERINC5 LMAN1 NDUFA12P1 RPL3P2 ERP29P1 MAK MRPS6 ZNF121 OCLN RP11-544A12.5 TRA2A GOLGA8IP DMKN GLI3 DNAJC19P7 GPC3 CCDC74A NDUFA9P1 TUBBP2 EEF1A1P39
RP11-730A19.7 ACR ANP32E FAM86C1P SNRPE NSMCE2 AK4P2 GALM MIDEAS RP11-457I16.4 EXOSC3P2 RP1-272E8.2 RIPPLY1 C6orf141 LIN28A RPS16P9 LYRM4 RP11-114M5.1 ZBED10P ABRA SSX2B RP6-24A23.6 APBA3 LMAN2L PLIN2
CNN2P9 MDK APOBEC3B RPL7L1P5 FRG2 RPL18A RP11-454H13.1 ENO1 SDF2 USP8P1 LSM12 SLC7A5P2 RUMY2 PNO1 ZNF286A CTD-2542C24.14 RPSAP12 RP11-609L3.2 SRSF7 AKR1B10P1 SERPINB10 SPAG7 PAMR1 CCNB2 SFTPA1
RPL21P5 RP11-208P4.1 FANCD2 SHISA2 DUXB PAICS TSPAN6 HMGA1P2 EXOSC8 MFAP2 TMEM52 GXYLT1 SUB1P2 CTB-47B8.1 RPL39P36 RNF168 PCLAF HNRNPA1P62 CEP83 MINAR2 TMPRSS7 LTA4H SLC25A24 POLR1F MFSD1P1
RFC2 PPIL1P1 RRAS RP11-65E22.2 EEF1A1P7 IAH1 PKP2 BRAP MMP11 MGST1 BZW1P2 KRT19P1 EIF4EP2 RP1-196A12.1 CLTRN HMGB2 CNN2P7 PSME2P2 FZD3 BRCC3 HIGD1AP17 TUBB4BP2 IREB2 CAPN6 HMGCL
RP3-425C14.6 RPS20P15 FMR1NB PHB1P1 RP11-145A3.4 RPS11 NAAA CCR10 CYP4F34P C16orf82 AC007325.1 NTAN1 CHRNB4 XAGE5 CLLU1 RPSAP75 NONO NAP1L1 GAPDHP73 RPL21 RP11-745H7.1 RPL23 HMGN2 CRYZ IPO5
GPR157 NCCRP1 FABP5P2 CYCSP29 RPS4XP18 NUTF2P6 NFYB FXN NANOGP9 BNIP3P40 LGALS2 SPATA32 AC006026.12 SLC16A1 RPLP0 KNG1 RP11-134K13.2 ANKLE2 RPS25 MTND1P34 U2AF1 IRS4 RP11-19P22.7 C18orf54 RP11-230C9.1
MTATP6P24 HSPD1 HMGA1P6 MTND4P30 RP11-46A10.6 RNF2P1 RP11-566K19.12 ARHGEF38 AC008746.5 DGUOK RGPD1 ECH1 SLC25A15P4 TRAPPC6A TUBA3E FP325317.1 TRIM71 SMC4P1 AP3B1 RP11-356M20.2 ALG8 RP1-203P18.1 ZMYM1 RPS2P24 RP11-3J11.1
